Organism: Schizosaccharomyces pombe
Source: PomBase single-locus phenotype annotations

Genes whose perturbation gives this phenotype (1):
- act1 (actin): cps8-188 (amino_acid_mutation, Not assayed or wild type, microscopy) PMID:11460168

Further genes annotated to more specific terms (22):
acr1, ase1, atb2, bir1, cdc48, clp1, cut11, dis1, dsk2, klp9, kms2, mis4, mis6, nuc2, pim1, pkl1, sad1, scn1, sim3, sim4, swi6, ubp16

Phenotype: short spindle
A spindle phenotype in which the spindle is shorter than normal.
Identifier: FYPO:0000130
Synonyms: decreased spindle length; short spindles; spindle defects, short spindles
Parent terms: is a abnormal spindle morphology
Child terms with annotated genes: short bipolar mitotic spindle (22); short meiotic spindle (1)
